Disease: myelodysplastic syndrome
Species: Homo sapiens
Database: GenCC gene-disease validity submissions
Identifier: MONDO:0018881

Genes (2):
- GATA2 (GATA binding protein 2): strong (autosomal dominant, Genomics England PanelApp)
- ERG (ETS transcription factor ERG): strong (autosomal dominant, PanelApp Australia) PMID:36928819
